Organism: Homo sapiens
Source: Rat Genome Database disease ontology annotations
Evidence codes: IAGP association of genotype and phenotype

Genes annotated directly (1):
- IRF2BPL (interferon regulatory factor 2 binding protein like): IAGP from ClinVar; IAGP from OMIM; IAGP from ClinVar PMID:25741868; 2 more

Disease: neurodevelopmental disorder with regression, abnormal movements, loss of speech, and seizures
A neurodegenerative disease that is characterized by neurodevelopmental regression that became apparent between 2 and 10 years of age after normal early development in most patients, although a few had mild early delays and that has material basis in heterozygous mutation in the IRF2BPL gene on chromosome 14q24.
Identifier: DOID:0081327
Synonyms: NEDAMSS
Parent terms: is a neurodegenerative disease; is a epilepsy; is a Neurodevelopmental Disorders
